microRNA set: PKP2
Species: Homo sapiens
Database: miEAA, miRTarBase mature

microRNAs (4):
hsa-miR-186-5p, hsa-miR-222-3p, hsa-miR-34a-5p, hsa-miR-744-5p
